Loeys-Dietz syndrome
Homo sapiens, Enrichr library Jensen DISEASES

Set type: genes associated with a disease
Resource: http://diseases.jensenlab.org/

Genes (22):
- MFSD6 (major facilitator superfamily domain containing 6)
- TGFB1 (transforming growth factor beta 1)
- GULP1 (GULP PTB domain containing engulfment adaptor 1)
- ACTA2 (actin alpha 2, smooth muscle)
- AKAP19 (A-kinase anchoring protein 19)
- SLC2A10 (solute carrier family 2 member 10)
- TGFB2 (transforming growth factor beta 2)
- NEMP2 (nuclear envelope integral membrane protein 2)
- ORMDL1 (ORMDL sphingolipid biosynthesis regulator 1)
- NAB1 (NGFI-A binding protein 1)
- ASNSD1 (asparagine synthetase domain containing 1)
- INPP1 (inositol polyphosphate-1-phosphatase)
- TGFBR1 (transforming growth factor beta receptor 1)
- MYEF2 (myelin expression factor 2)
- FBN1 (fibrillin 1)
- OSGEPL1 (O-sialoglycoprotein endopeptidase like 1)
- DIRC1 (disrupted in renal carcinoma 1)
- COL3A1 (collagen type III alpha 1 chain)
- WDR75 (WD repeat domain 75)
- TGFBR2 (transforming growth factor beta receptor 2)
- CTXN2 (cortexin 2)
- SMAD3 (SMAD family member 3)
